Disease: primary congenital glaucoma
Species: Xenopus tropicalis
Database: Alliance of Genome Resources disease annotations
Description: A glaucoma that is characterized by damage to the optic nerves that reduces peripheral vision and leads to blindness, has material basis in mutation in the MYOC gene and appears before the age of 5 without other associated abnormalities.
Identifier: DOID:0050593
Parent terms: is a monogenic disease; is a physical disorder; is a glaucoma; is a Hereditary Eye Diseases
Child terms with annotated genes: buphthalmos (4); hydrophthalmos (4)
Evidence codes: IEA electronic annotation

Associated genes (2):
- tek (TEK receptor tyrosine kinase): implicated via orthology, IEA based on TEK (Hsa)
- cdk7 (cyclin-dependent kinase 7): implicated via orthology, IEA based on KIN28 (Sce)

Further genes annotated to more specific terms (4):
- cyp1b1 (cytochrome P450 family 1 subfamily B member 1)
- foxc1 (forkhead box C1)
- lrp2 (LDL receptor related protein 2)
- tyr (tyrosinase)
